Lactosylceramide (d18:1/26:0)
Homo sapiens, Harmonizome dataset HMDB Metabolites of Enzymes

Link: http://www.hmdb.ca/metabolites/HMDB04874
Set type: metabolite
Association: protein-metabolite associations by manual literature curation
Measurement: association by literature curation

Genes (69):
- A4GALT (alpha 1,4-galactosyltransferase (P1PK blood group))
- ABCA7 (ATP binding cassette subfamily A member 7)
- ACER1 (alkaline ceramidase 1)
- ACER2 (alkaline ceramidase 2)
- ASAH1 (N-acylsphingosine amidohydrolase 1)
- ASAH2 (N-acylsphingosine amidohydrolase 2)
- ASAH2B (N-acylsphingosine amidohydrolase 2B)
- B3GALT5 (beta-1,3-galactosyltransferase 5)
- B3GNT5 (UDP-GlcNAc:betaGal beta-1,3-N-acetylglucosaminyltransferase 5)
- B4GALNT1 (beta-1,4-N-acetyl-galactosaminyltransferase 1)
- B4GALT6 (beta-1,4-galactosyltransferase 6)
- CD1A (CD1a molecule)
- CD1B (CD1b molecule)
- CD1C (CD1c molecule)
- CD1D (CD1d molecule)
- CD1E (CD1e molecule)
- CERS1 (ceramide synthase 1)
- CERS5 (ceramide synthase 5)
- CERT1 (ceramide transporter 1)
- CPTP (ceramide-1-phosphate transfer protein)
- ENPP7 (ectonucleotide pyrophosphatase/phosphodiesterase 7)
- GALC (galactosylceramidase)
- GBA1 (glucosylceramidase beta 1)
- GBA2 (glucosylceramidase beta 2)
- GBGT1 (globoside alpha-1,3-N-acetylgalactosaminyltransferase 1 (FORS blood group))
- GLA (galactosidase alpha)
- GLB1 (galactosidase beta 1)
- GLTP (glycolipid transfer protein)
- GLTPD2 (glycolipid transfer protein domain containing 2)
- GM2A (ganglioside GM2 activator)
- GPAA1 (glycosylphosphatidylinositol anchor attachment 1)
- HEXA (hexosaminidase subunit alpha)
- HEXB (hexosaminidase subunit beta)
- KLRB1 (killer cell lectin like receptor B1)
- LBP (lipopolysaccharide binding protein)
- LCT (lactase)
- NEU1 (neuraminidase 1)
- NEU2 (neuraminidase 2)
- NEU4 (neuraminidase 4)
- NPC2 (NPC intracellular cholesterol transporter 2)
- PIGA (phosphatidylinositol glycan anchor biosynthesis class A)
- PIGB (phosphatidylinositol glycan anchor biosynthesis class B)
- PIGC (phosphatidylinositol glycan anchor biosynthesis class C)
- PIGF (phosphatidylinositol glycan anchor biosynthesis class F)
- PIGG (phosphatidylinositol glycan anchor biosynthesis class G (EMM blood group))
- PIGH (phosphatidylinositol glycan anchor biosynthesis class H)
- PIGK (phosphatidylinositol glycan anchor biosynthesis class K)
- PIGL (phosphatidylinositol glycan anchor biosynthesis class L)
- PIGM (phosphatidylinositol glycan anchor biosynthesis class M)
- PIGN (phosphatidylinositol glycan anchor biosynthesis class N)
- PIGO (phosphatidylinositol glycan anchor biosynthesis class O)
- PIGP (phosphatidylinositol glycan anchor biosynthesis class P)
- PIGQ (phosphatidylinositol glycan anchor biosynthesis class Q)
- PIGS (phosphatidylinositol glycan anchor biosynthesis class S)
- PIGT (phosphatidylinositol glycan anchor biosynthesis class T)
- PIGU (phosphatidylinositol glycan anchor biosynthesis class U)
- PIGV (phosphatidylinositol glycan anchor biosynthesis class V)
- PIGW (phosphatidylinositol glycan anchor biosynthesis class W)
- PIGX (phosphatidylinositol glycan anchor biosynthesis class X)
- PIGY (phosphatidylinositol glycan anchor biosynthesis class Y)
- PIGZ (phosphatidylinositol glycan anchor biosynthesis class Z (Gwada blood group))
- PLEKHA8 (pleckstrin homology domain containing A8)
- PLEKHA8P1 (pleckstrin homology domain containing A8 pseudogene 1)
- SMPD1 (sphingomyelin phosphodiesterase 1)
- SMPD2 (sphingomyelin phosphodiesterase 2)
- SMPD3 (sphingomyelin phosphodiesterase 3)
- SMPD4 (sphingomyelin phosphodiesterase 4)
- ST3GAL5 (ST3 beta-galactoside alpha-2,3-sialyltransferase 5)
- UGCG (UDP-glucose ceramide glucosyltransferase)
